# oocyte development (GO:0048599)

Organism: Caenorhabditis elegans
Source: WormEnrichr library GO Biological Process GeneRIF Predicted zscore
Set type: genes predicted for the term from their co-expression with genes already linked to it

Genes (200):
ntl-2.2, glh-2, pod-1, gld-4, par-3, nmy-2, T19B4.5, puf-3, mre-11, oops-1, hpo-40, cgh-1, B0511.12, egg-6, mex-1, prg-1, F31F6.2, egg-4, K09E3.7, egg-5, npp-3, hrde-1, pole-1, pgap-1, dna-2,
gld-1, D1044.6, elli-1, smc-6, lat-1, nos-3, nefr-1, parp-1, nemp-1, F56C9.10, npp-14, K12D12.5, nos-1, npp-10, plk-3, memi-1, H05L14.2, aka-1, cyld-1, snpc-1.2, pqn-59, Y57A10A.31, cbd-1, rad-54.L, rnp-8,
mrp-4, ptc-1, C01F1.6, set-9, ect-2, dgk-4, inpp-4B, puf-8, egg-3, C50F2.2, orc-1, duo-1, rme-2, acly-2, C32D5.10, psme-4, F31F6.1, gld-3, puf-5, mel-28, gls-1, W06B4.1, mut-7, larp-5, Y53F4B.9,
T21B10.3, hcp-1, rict-1, slmp-1, F25G6.9, egg-2, Y41D4B.4, sel-5, mip-2, sqv-5, zyg-9, dgtr-1, ztf-20, R06C7.2, zyg-11, dock-11, memi-3, pup-2, rmh-1, F45F2.10, F56C9.6, lin-36, clk-2, deps-1, xnd-1,
T11G6.5, cdc-48.1, F33E11.3, mrp-7, F41H10.3, wago-1, F26F2.7, trcs-2, puf-11, F54E12.2, rrf-3, maco-1, ced-3, klp-19, msh-6, ints-2, ZK688.5, puf-10, kca-1, C14B1.7, wrn-1, Y65A5A.2, cpg-1, glp-1, lotr-1,
perm-1, zim-3, par-4, xpf-1, smc-4, rskn-1, Y59A8B.21, chs-1, ufd-3, maph-1.2, K11H3.4, wdr-5.3, acs-13, T23H2.3, rga-3, rev-3, ani-2, C50E3.5, memi-2, sep-1, T24D1.3, icp-1, cye-1, mask-1, npp-7,
ima-2, chl-1, sumv-1, Y48G1C.8, npp-12, let-711, C50B6.3, him-1, pid-5, kin-4, R07B7.2, R10H10.7, zwl-1, gla-3, let-99, rtel-1, Y56A3A.16, F31F6.3, gsox-1, wago-4, wee-1.3, T07C4.3, mip-1, rpn-2, ifet-1,
gfat-2, H04D03.2, efa-6, tbc-2, cey-2, K11H3.8, uba-1, tbcd-1, R119.1, lex-1, unc-71, him-6, rcor-1, F26G1.1, egg-1, M106.2, mex-5, C27D9.1, athp-1, F19B10.5, C06A1.4, cpb-3, pold-1, npp-9, dagl-2
